Organism: Homo sapiens
Source: Enrichr library Orphanet Augmented 2021
Set type: genes associated with a disease
Resource: http://www.orphadata.org/

Genes (101):
CD6, NLRP1, NHSL2, AKNA, HVCN1, FGR, PSTPIP1, PPP1R16B, PLEKHO1, ZNF831, GIMAP6, YPEL3, TMEM273, SMAP2, RFTN1, EZH1, CYTH4, ATG16L2, HECA, EVI2B, THEMIS, DPEP2, GIMAP1, RASGRP2, MYO1F,
ABTB1, CALCOCO1, JAK3, EVI2A, WIPF1, TMEM71, IL10RA, TSPAN32, PTPRC, POU2F2, GIMAP7, TAGAP, MOB3A, SLA, GIT2, TRAC, PIK3IP1, KCNA3, ADA2, GIMAP8, RIPOR2, IRAG2, FYN, SYT11, LMBR1L,
CYLD, POU6F1, C11orf21, MAST3, BTN3A1, UBA7, SLC9A9, GAB3, NLRC3, SYNE1, GIMAP5, RASSF2, LCP2, CELF2, TNFRSF1B, PLXNC1, IFI16, LSP1, SPOCK2, VSIR, GIMAP4, SELPLG, LAPTM5, RASA4, ERMN,
SSH2, DOCK2, ARRDC5, S1PR1, ZEB2, CYTH1, FLI1, ARHGEF6, USP4, HCLS1, RASAL3, ZAP70, TRIM22, ARHGAP9, GYPC, IL16, SH2D3C, ARHGAP25, CD3E, IFFO1, SLC12A6, GNG2, DGKA, THEMIS2, PBXIP1,
PLCB2

Gene set: Corneal intraepithelial dyskeratosis-palmoplantar hyperkeratosis-laryngeal dyskeratosis syndrome ORPHA:352662
